Organism: Homo sapiens
Source: miEAA, NPInter mature

microRNAs (152):
hsa-miR-137-3p, hsa-miR-193b-3p, hsa-miR-485-3p, hsa-miR-9-3p, hsa-miR-664a-3p, hsa-miR-548c-3p, hsa-miR-3129-5p, hsa-miR-520c-3p, hsa-miR-186-3p, hsa-miR-369-3p, hsa-miR-199b-5p, hsa-miR-516b-3p, hsa-miR-451a, hsa-miR-300, hsa-miR-624-3p, hsa-miR-452-3p, hsa-miR-576-3p, hsa-miR-181d-5p, hsa-miR-148a-3p, hsa-miR-505-3p, hsa-miR-4317, hsa-miR-4320, hsa-miR-520b-3p, hsa-miR-130a-3p, hsa-miR-340-5p,
hsa-miR-374b-3p, hsa-miR-543, hsa-miR-3146, hsa-miR-579-3p, hsa-miR-494-3p, hsa-miR-488-3p, hsa-miR-145-3p, hsa-miR-217-5p, hsa-miR-4307, hsa-miR-1322, hsa-miR-194-3p, hsa-miR-548k, hsa-miR-326, hsa-miR-495-3p, hsa-miR-380-3p, hsa-miR-374a-3p, hsa-miR-224-3p, hsa-miR-330-3p, hsa-miR-218-2-3p, hsa-miR-493-5p, hsa-miR-409-5p, hsa-miR-934, hsa-miR-30d-3p, hsa-miR-888-3p, hsa-miR-643,
hsa-miR-155-3p, hsa-miR-1909-3p, hsa-miR-377-3p, hsa-miR-373-3p, hsa-miR-4252, hsa-miR-509-3-5p, hsa-miR-200c-3p, hsa-miR-212-5p, hsa-miR-199a-5p, hsa-miR-181a-3p, hsa-miR-381-3p, hsa-miR-936, hsa-miR-1914-3p, hsa-miR-1246, hsa-miR-570-3p, hsa-miR-568, hsa-miR-30b-3p, hsa-miR-649, hsa-miR-138-1-3p, hsa-miR-371a-3p, hsa-miR-221-3p, hsa-miR-1207-3p, hsa-miR-181b-5p, hsa-miR-633, hsa-miR-202-3p,
hsa-miR-455-3p, hsa-miR-149-3p, hsa-miR-132-3p, hsa-miR-142-3p, hsa-miR-2115-3p, hsa-miR-502-5p, hsa-miR-129-2-3p, hsa-miR-5195-3p, hsa-miR-4458, hsa-miR-4279, hsa-miR-616-3p, hsa-miR-634, hsa-miR-215-5p, hsa-miR-103a-2-5p, hsa-miR-129-5p, hsa-miR-181c-3p, hsa-miR-106b-3p, hsa-miR-496, hsa-miR-192-3p, hsa-miR-200b-5p, hsa-miR-30e-3p, hsa-miR-130b-3p, hsa-miR-603, hsa-miR-199a-3p, hsa-miR-193a-3p,
hsa-miR-4644, hsa-miR-376c-3p, hsa-miR-545-3p, hsa-miR-5688, hsa-miR-379-3p, hsa-miR-1238-3p, hsa-miR-4262, hsa-miR-429, hsa-miR-4500, hsa-miR-1228-3p, hsa-miR-199b-3p, hsa-miR-1272, hsa-miR-144-3p, hsa-miR-519d-3p, hsa-miR-885-3p, hsa-miR-342-3p, hsa-miR-526b-3p, hsa-miR-195-3p, hsa-miR-509-3p, hsa-miR-2053, hsa-miR-1284, hsa-miR-16-2-3p, hsa-miR-561-3p, hsa-miR-4306, hsa-miR-382-5p,
hsa-miR-516a-3p, hsa-miR-551b-3p, hsa-miR-372-3p, hsa-miR-6884-5p, hsa-miR-93-3p, hsa-miR-411-3p, hsa-miR-4326, hsa-miR-20b-3p, hsa-miR-1305, hsa-miR-335-3p, hsa-miR-421, hsa-miR-340-3p, hsa-miR-593-3p, hsa-miR-4257, hsa-miR-670-5p, hsa-miR-514b-3p, hsa-miR-2054, hsa-miR-548s, hsa-miR-106a-3p, hsa-miR-513c-5p, hsa-miR-143-3p, hsa-miR-1290, hsa-miR-185-3p, hsa-miR-181b-3p, hsa-miR-501-3p,
hsa-miR-182-3p, hsa-miR-101-3p

microRNA set: AASDHPPT
